GO0007267 cell cell signaling
Mus musculus, miEAA, miRWalk GO mature

microRNAs (19):
mmu-miR-758-3p, mmu-miR-324-3p, mmu-miR-124-3p, mmu-miR-34a-5p, mmu-miR-206-3p, mmu-miR-7b-5p, mmu-miR-16-5p, mmu-miR-122-5p, mmu-miR-149-5p, mmu-miR-9-5p, mmu-miR-15a-5p, mmu-miR-181a-5p, mmu-miR-297a-5p, mmu-miR-30e-5p, mmu-miR-31-5p, mmu-miR-17-5p, mmu-miR-425-5p, mmu-miR-26a-5p, mmu-miR-1a-3p
